hemorrhagic disease
Danio rerio, Alliance of Genome Resources disease annotations

Spontaneous or near spontaneous bleeding caused by a defect in clotting mechanisms (BLOOD COAGULATION DISORDERS) or another abnormality causing a structural flaw in the blood vessels (HEMOSTATIC DISORDERS).

Identifier: DOID:2213
Synonyms: ABNORMAL BLEEDING; hemorrhagic diatheses; hemorrhagic diathesis; hemorrhagic disorder; hemorrhagic disorders
Parent terms: is a blood coagulation disease
Child terms with annotated genes: alpha-2-plasmin inhibitor deficiency (2); disseminated intravascular coagulation (16); vitamin K deficiency bleeding (3); factor VIII deficiency (31); hemophilia B (4); factor XIII deficiency (6); factor VII deficiency (2); factor V deficiency (5); blood platelet disease (201); factor X deficiency (1); prothrombin deficiency (3); congenital afibrinogenemia (3); purpura (47); vascular hemostatic disease (202); Wiskott-Aldrich syndrome (7)
Further genes annotated only to more specific terms: 407
Evidence codes: IEA electronic annotation

Associated genes (1):
- serpine1 (serpin peptidase inhibitor, clade E (nexin, plasminogen activator inhibitor type 1), member 1): implicated via orthology, IEA based on SERPINE1 (Hsa)
